# developmental and epileptic encephalopathy 81

Organism: Xenopus laevis
Source: Alliance of Genome Resources disease annotations
Evidence codes: IEA electronic annotation

A developmental and epileptic encephalopathy characterized by onset in the first days or months of life of severe refractory seizures, little developmental progress, cerebral atrophy, impaired myelination, thin corpus callosum, and progressive leukoencephalopathy that has material basis in homozygous or compound heterozygous mutation in the DMXL2 gene on chromosome 15q21.2.

Associated genes (2):
- dmxl2.S (Dmx-like 2 S homeolog): implicated via orthology, IEA based on DMXL2 (Hsa)
- dmxl2.L (Dmx-like 2 L homeolog): implicated via orthology, IEA based on DMXL2 (Hsa)

Identifier: DOID:0112217
Synonyms: DEE81; early infantile epileptic encephalopathy 81; EIEE81
Parent terms: is a early infantile epileptic encephalopathy; is a autosomal recessive disease; is a developmental and epileptic encephalopathy
